SSH3
Homo sapiens, miEAA, NPInter mature

microRNAs (3):
- hsa-miR-149-3p
- hsa-miR-24-2-5p
- hsa-miR-340-3p
